microRNA set: negative regulation of glomerular mesangial cell proliferation (GO:0072125)
Species: Homo sapiens
Database: miEAA, GO Annotations indirect mature

microRNAs (23):
hsa-miR-7155-5p, hsa-let-7b-5p, hsa-let-7i-5p, hsa-miR-342-3p, hsa-miR-6855-5p, hsa-miR-542-3p, hsa-miR-8089, hsa-miR-637, hsa-miR-1-3p, hsa-miR-34a-5p, hsa-miR-326, hsa-miR-4700-5p, hsa-miR-4284, hsa-miR-1304-3p, hsa-miR-24-3p, hsa-miR-330-5p, hsa-miR-193b-5p, hsa-miR-4772-3p, hsa-miR-22-3p, hsa-miR-4667-5p, hsa-miR-6890-3p, hsa-miR-3170, hsa-miR-137-3p
